# 'de novo' UMP biosynthetic process

Organism: Candidozyma auris
Source: Gene Ontology annotations
Aspect: biological process
Evidence codes: IEA electronic annotation

The chemical reactions and pathways resulting in the formation of UMP, uridine monophosphate, starting with the synthesis of (S)-dihydroorotate from bicarbonate; UMP biosynthesis may either occur via reduction by quinone, NAD+ or oxygen.

Genes annotated directly (3):
- CJI97_003384: acts upstream of or within, IEA
- B9J08_003309: acts upstream of or within, IEA
- B9J08_002742: acts upstream of or within, IEA

Identifier: GO:0044205
Synonyms: 'de novo' UMP biosynthesis
Parent terms: is a UMP biosynthetic process
